Disease: peroxisome biogenesis disorder 2A
Species: Drosophila melanogaster
Database: Alliance of Genome Resources disease annotations
Description: A Zellweger syndrome that has material basis in homozygous mutation in the PEX5 gene on chromosome 12p13.
Identifier: DOID:0080477
Synonyms: PBD2A; peroxisome biogenesis disorder 2A (Zellweger)
Parent terms: is a peroxisomal biogenesis disorder; is a Zellweger syndrome
Evidence codes: IEA electronic annotation

Associated genes (1):
- Pex5 (Peroxin 5): implicated, CEC (P{GD14972}unspecified) PMID:39069546; CEA (P{TRiP.HMC04009}unspecified) PMID:35274690; CEC (Mi{MIC}Pex5<MI06050>) PMID:30389805; 1 more | implicated via orthology, IEA based on PEX5 (Hsa)
